Organism: Homo sapiens
Source: Enrichr library BioPlex 2017
Set type: proteins that physically interact with the named protein or belong to its complex
Resource: http://bioplex.hms.harvard.edu/

Genes (10):
ASB6, CPNE2, GPN2, GPN3, LMO2, PIH1D1, POLR2D, POLR2G, POLR2M, RPRD1B

Gene set: POLR2B
